Organism: Homo sapiens
Source: Enrichr library Rare Diseases AutoRIF ARCHS4 Predictions
Set type: genes associated with a disease
Resource: https://amp.pharm.mssm.edu/geneshot/

Genes (200):
A1CF, A2M, ABCB11, ABCB4, ABCC6, ACSM5, ACSS3, ADH1A, ADH1B, ADH1C, ADH4, ADH6, AFM, AGT, AGXT, ALB, ALDH1L1, ALDH2, ALDH4A1, AMBP, ANGPTL3, AOX1, APOA5, APOC1, APOC4-APOC2,
APOF, APOH, ARG1, ARHGAP35, ARHGEF10L, ASGR1, ASGR2, ATRN, BHMT2, BOK, C1S, C2, C2orf72, C3P1, C4A, C4B, C4BPA, C8A, C8B, C9, CDC42BPB, CEP170B, CFB, CFH, CFHR2,
CFHR5, CFI, CNOT12, COBL, COL27A1, CPB2, CRAT, CTIF, CTNND1, CYP2C8, CYP2C9, CYP2D6, CYP2E1, CYP4A11, CYP4A22, DAB2IP, DAG1, DPYS, DSP, ENTPD5, EPHX1, F11, F12, F13B, F2,
F7, F9, FGA, FGB, FGL1, FMO3, FTCD, FZD4, G6PC1, GJB1, GLUD1, GLYAT, GPT, GPT2, GYS2, H6PD, HAO1, HAO2, HDLBP, HGFAC, HJV, HNF4A, HP, HPD, HPN,
HPR, HPX, HSD17B6, INHBC, ITIH1, ITIH2, ITIH3, ITIH4, KIAA1671, KIF13A, KIF1C, KNG1, LAMB2, LDHD, LRP5, MAOB, MAT1A, MBL2, MLXIPL, MST1, MTARC2, MTND4P20, MTSS2, MYO1B, MYORG,
NDST1, NFE2L1, ORM1, ORM2, OTC, PACSIN3, PAH, PC, PCYT2, PFKFB1, PGM1, PLG, PLXNB1, PLXNB2, PON1, POR, PROC, PRODH2, PXDC1, RAB17, RARRES2, RETSAT, RGN, RP4-608O15.3, RP5-966M1.6,
RRBP1, RTKN, RXRA, SAA4, SCARB2, SDC1, SDS, SEC16B, SELENOP, SEMA4G, SERINC2, SERPINA1, SERPINA11, SERPINA4, SERPINA7, SERPINC1, SERPIND1, SERPINF1, SERPINF2, SH3PXD2A, SIK2, SLC12A4, SLC22A1, SLC22A7, SLC25A47,
SLC2A2, SLC38A3, SLC39A14, SLCO1B1, SNX33, SORBS3, STBD1, SYNPO, TDO2, TEF, TF, TJP2, TMEM37, TMEM63B, TMPRSS6, TMT1A, TSKU, TSPAN9, UGT1A4, UGT2B10, UGT2B4, UGT2B7, UROC1, VTN, ZBTB47

Gene list: Segmentation syndrome 1
